meningitis
Caenorhabditis elegans, Alliance of Genome Resources disease annotations

A central nervous system disease that is characterized by an inflammation of the pia-arachnoid meninges. It can be caused by growth of bacteria, fungi, or parasites within the subarachnoid space or by the growth of bacteria or viruses within the meningeal or ependymal cells.

Identifier: DOID:9471
Synonyms: meningitides; pachymeningitides; pachymeningitis
Parent terms: is a central nervous system disease; is a Inflammation
Child terms with annotated genes: bacterial meningitis (37)
Evidence codes: IEA electronic annotation

Associated genes (11):
- chil-17 (GH18 domain-containing protein): marker via orthology, IEA based on Chi3l1 (Rno)
- chil-18 (GH18 domain-containing protein): marker via orthology, IEA based on Chi3l1 (Rno)
- cht-1 (putative endochitinase): marker via orthology, IEA based on Chi3l1 (Rno)
- F56A4.3 (GST N-terminal domain-containing protein): marker via orthology, IEA based on GSTP1 (Hsa)
- F56A4.4 (GST N-terminal domain-containing protein): marker via orthology, IEA based on GSTP1 (Hsa)
- gst-1 (Glutathione S-transferase P): marker via orthology, IEA based on GSTP1 (Hsa)
- gst-10 (Glutathione S-transferase P 10;glutathione transferase): marker via orthology, IEA based on GSTP1 (Hsa)
- gst-23 (Glutathione S-transferase): marker via orthology, IEA based on GSTP1 (Hsa)
- gst-25 (Glutathione S-transferase): marker via orthology, IEA based on GSTP1 (Hsa)
- gst-41 (glutathione transferase): marker via orthology, IEA based on GSTP1 (Hsa)
- Y45G12C.3 (GST N-terminal domain-containing protein): marker via orthology, IEA based on GSTP1 (Hsa)

Further genes annotated to more specific terms (34):
- zmp-5 (Peptidase metallopeptidase domain-containing protein)
- srp-7 (Serpin domain-containing protein)
- C53D6.7 (Galectin)
- F49F1.11 (Galectin)
- chil-15 (GH18 domain-containing protein)
- chil-13 (GH18 domain-containing protein)
- lec-5 (Galectin)
- lec-12 (Galectin;Galectin domain-containing protein)
- cest-2.3 (Carboxylesterase type B domain-containing protein)
- lec-1 (32 kDa beta-galactoside-binding lectin;Galectin)
- ace-4 (Carboxylic ester hydrolase)
- chil-11 (GH18 domain-containing protein)
- chil-8 (GH18 domain-containing protein)
- chil-23 (GH18 domain-containing protein)
- lec-3 (32 kDa beta-galactoside-binding lectin lec-3;Galectin;gaLECtin)
- chil-2 (GH18 domain-containing protein)
- ace-3 (Carboxylic ester hydrolase)
- srp-6 (Serpin domain-containing protein)
- adm-4 (Disintegrin and metalloproteinase domain-containing protein 17 homolog)
- K03B8.6 (uncharacterized protein)
- F46A8.3 (Galectin)
- parp-1 (Poly)
- ace-2 (Carboxylic ester hydrolase)
- lec-4 (Galectin)
- ace-1 (Acetylcholinesterase 1)
- zmp-2 (Matrix metalloproteinase-B)
- lec-8 (putative galaptin lec-8)
- zmp-6 (Peptidase metallopeptidase domain-containing protein)
- pik-1 (Pelle-like serine/threonine-protein kinase pik-1)
- zmp-3 (Matrix metalloproteinase-C)
- chil-24 (GH18 domain-containing protein)
- srp-2 (Serpin domain-containing protein)
- srp-8 (Serpin domain-containing protein)
- lec-7 (putative galaptin lec-7)
